# microtubule-based process

Organism: Candida tropicalis MYA-3404
Source: Gene Ontology annotations
Aspect: biological process
Evidence codes: IEA electronic annotation

Any cellular process that depends upon or alters the microtubule cytoskeleton, that part of the cytoskeleton comprising microtubules and their associated proteins.

Genes annotated directly: acts upstream of or within, IEA (4):
- CTRG_06087 (uncharacterized protein)
- TUB1 (alpha-tubulin)
- TUB2 (beta-1 tubulin)
- TUB4 (gamma-tubulin)

Further genes annotated to more specific terms (17):
- CTRG_00669 (uncharacterized protein)
- CTRG_02517 (uncharacterized protein)
- CTRG_02518 (uncharacterized protein)
- CTRG_03126 (uncharacterized protein)
- CTRG_04604 (uncharacterized protein)
- CTRG_05105 (uncharacterized protein)
- CTRG_05899 (uncharacterized protein)
- DBF2 (serine/threonine-protein kinase)
- KAR3 (Kar3p)
- KIP1 (Kip1p)
- KIP2 (Kip2p)
- KIP3 (tubulin-dependent ATPase)
- KIP4 (Kip4p)
- MTW1 (MIND complex subunit)
- NIP100 (Nip100p)
- SPC98 (Spc98p)
- VPS34 (phosphatidylinositol 3-kinase)

Identifier: GO:0007017
Parent terms: is a cellular process
Child terms with annotated genes: microtubule cytoskeleton organization (11); microtubule-based movement (12); microtubule organizing center organization (4)
